abnormal conditioned taste aversion behavior
Rattus norvegicus, Rat Genome Database, Mammalian Phenotype annotations

anomaly in the ability of an animal to learn to avoid food sources that were previously associated with aversive internal stimuli or sickness such as a drug that induces sickness

Identifier: MP:0002805
Synonyms: abnormal conditioned taste aversion behaviour; conditioned taste aversion anomalies
Parent terms: is a abnormal avoidance learning behavior
Child terms with annotated genes: impaired conditioned taste aversion behavior (1)

Genes whose perturbation gives this phenotype (1):
- Prkcz (protein kinase C, zeta): PMID:17702943

Further genes annotated to more specific terms (1):
Ahr
